Organism: Homo sapiens
Source: miEAA, NPInter mature

microRNAs (16):
- hsa-miR-422a
- hsa-miR-378c
- hsa-miR-378d
- hsa-miR-326
- hsa-miR-378b
- hsa-miR-185-3p
- hsa-miR-378h
- hsa-miR-330-3p
- hsa-miR-22-3p
- hsa-miR-378f
- hsa-miR-4644
- hsa-miR-378i
- hsa-miR-4306
- hsa-miR-4458
- hsa-miR-378a-5p
- hsa-miR-378e

microRNA set: SUPT4H1
